chitin catabolic process
Gallus gallus, Gene Ontology annotations

The chemical reactions and pathways resulting in the breakdown of chitin, a linear polysaccharide consisting of beta-(1->4)-linked N-acetyl-D-glucosamine residues.

Identifier: GO:0006032
Synonyms: beta-1,4-linked N-acetylglucosamine catabolic process; beta-1,4-linked N-acetylglucosamine catabolism; chitin breakdown; chitin catabolism; chitin degradation
Parent terms: is a aminoglycan catabolic process; is a chitin metabolic process; is a glucosamine-containing compound catabolic process
Aspect: biological process
Evidence codes: IBA biological aspect of ancestor; IEA electronic annotation

Genes annotated directly (3):
- CHIA (chitinase, acidic): involved in, IBA; IEA
- CHIA-M31 (chitinase-M31, acidic): involved in, IBA; IEA
- CTBS (chitobiase): involved in, IBA; IEA
